Organism: Homo sapiens
Source: Orphanet rare diseases and associated genes

Associated genes (1):
- LHCGR (luteinizing hormone/choriogonadotropin receptor): disease-causing germline mutation(s) (loss of function)

Disease: Leydig cell hypoplasia due to complete LH resistance
Identifier: ORPHA:96265
Parent terms: is a Leydig cell hypoplasia
